17683608-TableS4
Homo sapiens, Harmonizome dataset GeneSigDB Published Gene Signatures

Study: PMID:17683608
Link: http://genesigdb.org/genesigdb/signaturedetail.jsp?signatureId=17683608-TableS4
Set type: PubMedID
Association: gene-PubMedID associations by PubMedID of publication reporting gene signature
Measurement: association by data aggregation

Genes (685):
P4HA2, CUBN, NDST1, GLIPR2, SPIN2A, VPS37C, MAFK, BAG5, PGA5, CTTN, SLC1A7, SLC43A3, FLT1, FRMPD1, ARHGAP6, RPS6KA4, GPX2, TUFT1, FNDC3B, SLC30A7, FNDC3A, KRT6A, RASA2, EFCAB14, MAP1A,
NDUFB11, SSR1, CCNB3, RNF145, PCBD1, GLIPR1, CAPN6, INPP5A, ENPP1, CPOX, CGREF1, SLC39A7, SLC45A3, PDCD6IP, TNP1, PCGF5, INTS8, AP1G1, SOAT1, CRYAB, LIMCH1, EDEM2, SSBP2, M6PR, AFG3L1P,
PDE1B, FLVCR2, ARFGAP1, ORM1, TPM3, NT5DC3, ABCB10, PLSCR1, MORC4, KDSR, TSPAN8, CDC42EP1, MME, SH3BP5L, CDC42SE2, RERE, TMED2, COPB2, MAN2B1, TEDC2, CALU, PNPO, EMC3, CIT, ETV6,
PLAUR, VNN1, KRT23, GCNT1, PLEKHF1, ADAMTS9, GPR180, C3orf52, SLC41A2, STARD10, PRKD1, STARD8, EFNA1, ROM1, LRP2, PLPP2, MSX2, SLC35B3, EXOSC5, SLC27A3, HM13, ISLR2, SENP5, CMTM4, FAM114A1,
P4HA1, ABHD5, NOG, IL17RA, SFMBT2, PRSS35, LPCAT4, HSPA2, ABHD3, CRIM1, COLGALT1, EHD4, CREB3L2, MAB21L1, MCM3, DPP9, TEX46, CARD6, PEBP4, ELMO3, CTDSPL, KRT8, ABCB9, AFP, GMIP,
RAB11FIP5, GORASP2, F3, MAN1A1, SMURF1, DNAJC10, MIER1, CRTAP, PTK6, EPHB3, AGPAT4, PRICKLE1, TRADD, TMEM176A, KALRN, WDR1, GATA4, MFSD1, GRIN2B, SLC45A1, NUCB2, MFGE8, C5orf63, TMED10, TMEM170A,
PSORS1C2, CYP2U1, MYH1, SLC36A4, CEP43, CALR, GNMT, WARS1, C1GALT1, LMO7, CD151, SLC7A6, MYD88, RAE1, WDR25, CISD2, GGTA1P, ARL8B, NDEL1, PRKAA2, PIP5K1B, LRPAP1, CLTB, EPGN, ALG1,
CCDC150, IFNK, FBXO2, GFPT1, PLSCR2, GOSR2, PSMD9, GPLD1, MBNL2, TGFB3, FKBP10, DAB2, RCN3, RNASE6, ART3, LXN, P3H2, RARB, PGM3, ST3GAL6, FRK, RHOD, SEL1L, FGB, EPS8L2,
CFAP221, AQP1, SLC35C1, MOGS, FAM3C, CATSPERG, NAGK, MYH6, ATP1A1, SGMS2, IKBIP, SLC22A1, TMEM248, FHDC1, FBXO6, PIK3C2A, FAM163A, TUBB3, GDF9, GMPPB, SPATA19, KDELR2, SCFD2, TMEM51, LIG3,
HTR1A, HYOU1, CIDEC, CYP27A1, TBC1D8B, YIPF1, GLB1L2, MPPE1, BACE2, ANKDD1B, REL, TOR1AIP1, CCDC93, CRELD2, LIFR, KDELR3, NRIP3, TRIM15, OTULIN, MAPRE2, SATB2, NEU1, C1orf116, LSR, ATP1B1,
ARHGAP45, HKDC1, TEX264, ZYX, PPP1R15A, JAGN1, B3GNT5, ZFHX3, SFI1, BEND5, MTMR10, RAMP2, ARHGEF28, KRT83, CMTM7, COL27A1, LRRC28, PATJ, RBMY1A1, EVI5, HGSNAT, CD9, RHOB, PTPN21, MAP3K5,
PLA2G12B, MSL3, AS3MT, SLC16A1, SYNE1, RRBP1, CLU, RAB15, LIPG, CD74, TMPRSS2, CAMK2D, CHST15, TYRO3, S100G, DDOST, LAMA4, JDP2, ERC1, CCDC134, RAB30, TMEM9B, SNX33, ART5, TFEC,
SRGN, RYR2, SLC12A4, LTV1, EEIG1, OIT3, GATA6, PAG1, TEAD4, MPL, PWWP3B, PPFIBP2, FHOD3, GAP43, SPSB2, SLC4A2, IKZF4, SH3TC2, CRYGC, HABP2, FOXA2, SMYD5, CKAP4, CCL17, MKRN2OS,
ISG20, TAX1BP3, PTH1R, COQ10B, TRMT1, DERL1, MAP3K20, PSEN1, TCN2, KRT18, AMPH, CLIC3, KCTD10, SEC62, GKN2, CFTR, TRAM1, SLC35F5, MYL3, DAP, ACSS2, ABLIM1, PRR13, GTF2IRD2, TPM4,
CDR2, ATF3, TMEM208, ZBBX, RPL4, APOL2, P3H4, GLUL, MGST3, COL4A1, SNRPA1, GOLT1B, NME2, AP1S3, DAB1, HSDL1, PTPN14, DKKL1, CERS6, TINAGL1, TOP1MT, MERTK, CTSH, CCDC120, ERP44,
PXDN, LETM1, SYT14, ZFPM1, BMPER, ZDHHC6, PDPN, ADH7, NCOR1, CITED1, EOGT, ARL6IP5, TNS4, TRPM6, PITX2, PGM1, VWA7, PRKAB1, AMIGO3, GNS, VSIR, SLC26A2, MPZL2, CAPN7, SUOX,
CLDN12, LPAR3, THBD, PACSIN2, NRCAM, LIMD2, MLX, TMEM144, C10orf88, EXT1, OSTC, PTGER3, DNAJB11, BCL9L, PDIA4, SOX21, IFT88, LYSET, F2RL3, EPHX4, SOX3, HEBP1, KREMEN1, MYO5B, FCER1G,
RBP4, SOX7, ARHGAP1, MTTP, ATP5MC3, LIM2, CCSER1, ATP13A3, TXNDC11, PDGFRA, MANF, FURIN, HOXA1, P3H1, CDIPT, PPP1R2, ASZ1, C11orf24, SEC23A, SLC9A1, TMEM123, CCDC167, TMED1, FUT8, TEK,
GALNT15, RHPN2, ARL4D, CEMIP2, FGF10, TCF23, MOB3B, LYSMD3, SLC5A6, DUSP3, MDK, SMTN, PODXL, SNX12, GPC6, MYDGF, SNX19, SLC35F6, TNPO1, PLA2G15, ADAMTS15, FLRT3, FBXL8, TMCO1, SUSD2,
LIPA, ESRP2, ERLIN1, CNN3, ALAS2, DBT, SESN1, SLC38A12, TMEM106A, PARP4, TNNC1, BAG2, LPCAT3, GGCX, FEZ2, C5AR2, LTBR, ABHD16A, SLCO2A1, FOXF2, PLEKHH2, ACSL5, ME1, ATF6, NT5C3A,
SURF4, FBXW8, HNRNPA2B1, ANKRD33B, NFXL1, CFAP410, CABLES2, LDLRAP1, HABP4, STRA6, RPL21, CYP26A1, FICD, DKK1, HSPA5, PLOD2, SYVN1, SLCO2B1, PAICS, AURKAIP1, RDH10, PHLDB2, RELT, VCP, TMEM150A,
NOSTRIN, SPARC, TMEM140, EML3, LOXL2, CLMN, TXNDC5, VWCE, SLC34A2, CMTM2, AP2A2, FLNC, TMEM115, GTF2A1L, HRCT1, CMBL, AAAS, PTGER4, CD8A, SGCE, RAB3IP, KLB, NTRK1, DPAGT1, STT3A,
LAMA1, DIAPH3, YPEL2, WFDC1, SOX17, METTL13, ERP29, RMC1, ENPEP, LHFPL1, FKBP9, APOH, HDC, FGD6, SEPTIN4, ZNF267, WDR45, ID4, FMNL3, RPL36, DEF8, ELMOD1, HMX2, VAMP8, LPAR2,
ARHGAP17, CUL7, HMX1, UXS1, MRPS24, SLITRK4, SPNS3, NLRP4, B3GALT4, GPX3, PEDS1, LRRC38, KIT, FGFR4, SEC13, RTN4IP1, SPINK1, SERPINH1, PNPT1, NRG1, UBE2Q2, TCEAL9, PDIA5, TXNDC12, SELE,
DRP2, ESPN, SPON2, FGF3, FXYD3, ARHGAP28, SEC24D, MRPL38, P4HB, PLOD1, HS3ST1, EDEM1, RPIA, CRYBG1, AKR1B10, EIF4G3, VEZT, ERGIC2, LAMB1, MGAT2, REEP5, RBBP5, PVR, HAUS7, ADAM10,
AQP8, TSPAN2, CLN8, MVB12A, CFAP70, SLC38A1, MITF, SLC35E1, COL4A2, RWDD4, LHFPL2, TCIRG1, PPP1R3F, PYY, RASD1, APOD, CA12, GCC1, RCN1, TRDN, CHPF, COPZ2, RPL23, CHCT1, EVA1A,
SEC24A, OGFOD2, MYL6, ANXA4, CR1L, DNAJC3, TSHB, HERPUD1, RETREG1, ICA1, ISL2, SALL1, CITED2, C11orf52, SLC39A8, SLC30A1, SLC12A7, MAN1A2, CLN6, SRPRB, DRAM1, IL10RB, BAIAP2L1, MBP, SPART,
XRCC2, CHN2, PFDN6, SLC8A2, NHERF4, ENTPD7, TMEM214, PAOX, NOL3, RPN1
